Set: bone marrow cancer
Species: Homo sapiens
Database: Harmonizome dataset DISEASES Curated Gene-Disease Association Evidence Scores
Description: A hematopoietic cancer that derives_from the blood-forming stem cells of the bone marrow. (Human Disease Ontology, DOID_4960)
Set type: disease
Association: gene-disease associations by integrating evidence from manual literature curation
Measurement: association by literature curation

Genes (7):
CALR, IDH1, IDH2, JAK2, MPL, TET2, THPO
